negative regulation of platelet activation (GO:0010544)
Rattus norvegicus, miEAA, GO Annotations indirect mature

microRNAs (1):
- rno-miR-34a-3p
